# abducens nucleus, right

Organism: Homo sapiens
Source: Harmonizome dataset Allen Brain Atlas Adult Human Brain Tissue Gene Expression Profiles
Set type: tissue
Association: gene-tissue associations by differential expression of gene across tissues
Measurement: gene expression by microarray

High expression (1637):
SPRR1B, CST7, TADA3, GLRX3, UQCR11, MPHOSPH10, B3GAT1-DT, LIPI, TEN1, TIMM8B, STK24, LRRC52, FITM2, TIMM50, MRPS9, DLD, CHMP4B, STK38L, LOC284072, DEXI, TMEM184C, MRPL52, SPRING1, STK39, GRPEL1,
SPCS2, KCTD9P6, SERPINF2, CHCHD2, OR5T3, ADSS2, CACYBP, NDUFB10, SERPINA1, MND1, AHCYL2, PSG7, ETFDH, AKR1B10, LDHB, KCTD7, MYL12A, ATP5F1D, RWDD1, TNFRSF12A, GPNMB, CWC15, HMGB3P6, RAMAC, REXO2,
NEFM, VMA22, RWDD2B, TMEM191C, CALCA, RHCE, SPINK8, GTPBP4, RXRG, CYP17A1, PIMREG, TNIP1, MRPL22, DCUN1D5, ATP5IF1, CCDC160, TMEM141, TMEM191A, DXO, LGALS8, SPP1, ECT2, CENPU, GPRC5D, NTAN1,
IL10RB, AIM2, OR52N4, CALCB, CYP24A1, CLN6, CKMT2, RPS26, BANF1, SDHAF2, DNAJC8, ARPC5L, NDUFB3, CDK7, GFM2, ATP6V1G1, SLC20A1, SLC25A15, PPP1R1C, TMEM14C, LOC727803, NDUFV2, NPEPPS, MNX1, HSPD1,
NDUFA2, GLRX5, NAT1, PKM, TMEM176B, ATP5ME, ESRRB, HMOX2, TMEM176A, GUCY2GP, HCG4B, GPX1, SRPRB, NLRP1, PCYOX1L, MRPL45P2, YWHAG, SLC28A1, FMOD, MPC2, HSPE1, GIGYF2, TXNL1, LANCL3, PCGF1,
RTN4, TYRP1, SNRNP25, XKRX, DPH3P1, KCTD9, SC5D, UQCRQ, VDAC2, TMEM192, KCTD21, ADPRHL1, NR0B1, UQCRHL, MRPL50, MRPL47, DLAT, TMEM14B, TMEM70, MAGEB1, CXCL8, UBE2D3, ATP4B, ASAP3, SLC25A19,
EIF5A2, RRM2B, CREB3, ISCA2, HSPE1P7, PIAS2, RBX1, IDH3G, TIMCC, NDUFV3, NEFL, IRX4, WDR12, MIR646HG, HMGB3P1, SOD1, PMPCB, PNPO, GHITM, GAB4, FN3K, VSIG1, HTR3C, SLX9, UQCRH,
KCMF1, CACTIN, LRP5L, CPSF3, PROC, IRX6, SUCLA2, PCYT1A, GBE1, LYL1, PSME3, ATP5PO, TMEM187, TAF12, BOLA3, PI4K2A, PACSIN2, TCIRG1, MRPS22, LAPTM4B, PDGFD, OR6N2, ALX1, PHLDA2, MAP9,
DNAJC21, RANBP6, PLCD4, TUSC2, TM4SF18, UBE2A, MAPK6, TMEM60, PPA1, PCDH12, SLC25A20, USP8, S100A6, OR8B3, CIDEA, CCRL2, MSANTD4, SEC22B, LZIC, DQX1, IFNAR1, OR13H1, TDH, GJB2, STK40,
DPH3, CD320, TOMM22, ATP5MC3, SF3B5, MNX1-AS1, COX7B, CIAO2B, TWNK, ROM1, ACBD3, NYAP2, ACOT13, POMP, GLYATL1, NEFH, MRPL13, HMGB3, UTRN, HSPB7, EMB, CCDC126, C6orf136, TUBA1B, PRUNE2,
MRPS21, LGI3, CFL2, NLRP11, CARD9, EXOC3, NDUFS1, CCDC61, ZNF367, FNDC10, SPRR1A, ATP5F1C, SNAPIN, LMAN1L, PEDS1, AUH, ANKRD29, TGFB1, MICOS10, HTATIP2, SGPP2, GRSF1, MTFP1, PFDN2, UQCRB,
UBE4B, DESI1, EIF2AK3, NOL3, GAPDH, MYH10, PLEC, UQCRBP1, STN1, TRIM36, GNPDA1, NOTCH3, COX6B1, TMX4, NDUFB7, ERICH2, GARS1, TAX1BP1, CLEC10A, MCAM, PKP1, ASB15, ACTR10, EEF1E1, MRPS12,
ISOC1, DNAJB6, TM6SF1, YIF1B, NDUFA12, MMEL1, COPS3, SOAT2, CHCHD7, SPDYE2, CD19, UCK2, TPD52L2, MBNL2, FUNDC2, ARMCX6, ACOX2, IDH3B, NCOA7, RNF26, CCDC184, LCP1, RNF175, ANAPC13, KDSR,
MYL12B, KRT17P5, IL12RB1, CNIH4, HCCAT5, MYBPC3, EIF3B, NKX3-1, DMAC1, NDUFS6, SCML1, SERF1B, IDI1, RHEB, FOXL1, SERF2, DENND1B, MYL9, BLVRA, DMKN, LAMTOR1, RTRAF, LRRC49, AP3M1, ST8SIA1,
RBM34, RHOBTB2, SLIRP, GPAT3, EID2, SLC20A2, NSMCE2, IL17A, CXCL3, NECTIN2, SNTG2, UQCC5, MRPS15, RASGEF1B, COX14, CIAPIN1, EPB42, CPT1A, CHAC2, LYLDT1, TPPP2, DCXR, BLOC1S2, NDUFAF2, NUTF2,
NGF, HCP5, TMEM120A, LRRC38, MRGBP, NDUFB6, ICAM2, MRPL21, DHRS7, FFAR2, OR2H2, TTC1, INSL3, ARFGEF1, DMBT1, ITGB1, MRPL46, GYG2, LINC02076, DNAAF2, MTHFD2, ATP5MF, MRPL2, LGALS1, CD59,
PGAM1P8, FUT7, KPNA5, PIGY, CFAP61, ANXA2P1, ATP1A2, GPR85, TTC4, APOBEC3B, SYNJ2BP, CCDC25, CEBPG, TBC1D19, SLC7A6, WASHC2A, SLC43A1, TLN1, AHNAK2, CERT1, NME2P1, C1orf54, TMEM45B, SLC22A20P, MTRF1L,
GAS2, HMGB3P22, FOXI3, P2RY2, HSPA9, MCEE, XPNPEP2, EPS8L1, AOC1, CCDC127, CLTB, RFLNA, GPR32, OAZ3, OR5T2, CTIF, ATR, ANXA2, MRPS28, NDUFAB1, LMO1, TK2, EMC10, OPA1, OR2T4,
P2RX3, HSPB6, AIFM1, VMP1, COPB2, PRDX2, MED20, TBX6, RIMKLA, NOTCH4, GMCL2, TTC39A, ZBED1, CIAO1, PRXL2B, RNF128, PEMT, DNAJC22, NLRP9, KIF23, MUC3A, PFDN1, NLRP4, OR2A9P, EEF1B2,
EIF2AK4, ESRRG, PPIP5K2, GMCL1, MANF, NDUFB9, CYTOR, UTS2B, ABCA4, ACLY, MSANTD3, XIRP2, JMJD1C-AS1, PMAIP1, LYPD5, ARMH4, SLC7A14, FFAR4, PPIC, ISCU, BLTP3B, MIR1-1HG, SMIM8, MAP7D2, JAK1,
LCK, RALA, OPN1SW, HIGD1B, ORAI1, PLS3, IARS2, NQO2, USHBP1, SLC3A2, KRT18P55, TACO1, MFF, TMEM171, ACAN, AVEN, CHMP4C, PSME1, MRPL15, ATP5F1E, SLC25A3, SLC61A1, CCDC92, STX18, HYOU1,
CD27-AS1, GLRA1, CYP3A43, SPIRE2, ZFYVE19, OLFM2, SLC35A4, LIMS2, GORASP1, HTRA1, OR4X2, PSMD12, NPR3, SEC14L5, COX5A, SLC10A4, GALR2, KIR3DL1, OR5K3, ASB5, EMC3, CTSZ, FGD5, C15orf62, AMFR,
SPNS3, MRPL37, APTX, MPC1, EIF4E, TCEAL4, UBE3C, SLC22A11, SLC7A1, LBH, EMP1, CHCHD3, ITPRID1, CCSER2, FUNDC1, PIM3, CRIP1, MSRB1, CLEC3B, ARSF, NSMCE3, NDEL1, PLEKHA8P1, LOC729164, PGBD4,
KLHL7, AK1, GPR149, TSLIG1, ACBD5, LLPH, GNG11, GLRX2, RAB22A, ELOVL5, DCAF12L2, SNCG, KRT38, OCIAD1, DUSP23, LINC02914, HAP1, MTLN, C4orf33, TBC1D4, ARHGEF35, MIEN1, SIGIRR, NR5A2, ACKR2,
JOSD2, KCNC4, LOC284600, PPCS, CETN4P, GOT2, CD276, MRPL12, LRR1, FAM168A, SRARP, IGHG2, RNF113A, FXR1, MOB2, OSBPL6, FCGR1A, CCDC102A, HYKK, HSPA12A, MGC72080, CT45A1, UBE2G1, ARL2BP, ENTREP3,
TAS2R39, HCAR1, PITPNA, GART, S100A10, KCNJ10, PDCL, ZDHHC15, MED7, CYP4A11, SNX1, IGDCC4, MRPL9, COPS2, NDUFA7, KRT18, TMEM169, SAR1A, SDAD1, SLC25A46, CHI3L1, GJA9, PADI4, SIGLEC5, TSPAN31,
OR10G2, TRIM40, NOP14, HMX1, PRPH, MS4A15, POMC, SCLY, LOC100128843, KCNJ14, PGM3, SUSD2, ITGA7, SLC25A6, MAP1LC3B, UQCRC1, NDUFA5, PNPLA5, CSE1L, MRPL36, CEP20, HSP90AA1, PICSAR, MROH5, EHMT1,
AQP11, ROMO1, NARS1, RASGRP4, EPB41L3, OR2B2, PLA2G1B, ZSCAN5A, GOT1, RNASEL, CLCN5, LOC391722, PLA2G4F, DLX3, LDLRAD2, TRIP10, PHF23, HLA-F-AS1, RRP36, LMO2, ACSL6, CEBPZ, MYCT1, MCM3, CRIPTO3,
DEFB128, LARP4, ENPP7, RUNX2, SMIM12, ARV1, CD151, NRIP3, USO1, ANKMY2, PDCL3, LOC401176, HDHD2, MGST3, PCDHB1, ROBO4, PARS2, GON7, PRPF40B, EIF3J, ATXN2, LAMC3, CRMA, OR2A20P, HMMR,
SERINC4, TLL2, CABP7, SNX27, ABCG2, LPP, PLPP1, TPP2, RUNX3, TRPT1, FAM187B, PDCD5, OGN, NME2, TCAF2, ARMCX3, PINX1, MRPS10, PLA2G7, ARL4C, WFS1, SEMA3C, TRAPPC13, IL1B, DNAJC27,
TROAP, ZDHHC3, VAMP1, CFAP97D1, NEBL, ABCG5, PDHX, RAB3GAP2, NDUFA6, RASSF9, LONP1, MUC6, TAS2R41, LINC01191, MAS1L, TNS1, CHODL, CYB5R1, NOS3, CHCHD10, UGT2B28, ENDOD1, RAB5A, SLC25A28, FKRP,
SLFN12, SOD2, RAB14, F2RL2, PPTC7, ENTPD4, TESMIN, STC2, SYAP1, LOC100268168, BCORP1, PRPSAP1, FABP3, ABHD15, PROM1, SLC12A6, MTND4P12, CAVIN3, HOMEZ, PPP1R3D, MTMR6, PSEN2, MFSD2A, DNAH3, COX6C,
DPEP2, PAFAH1B2, SNX10, IDI2, CLDN5, AKR1B1, RGPD8, GAL3ST2, DCAF5, C6orf132, PLA2G3, DAD1, COX6A1, MICOS13, SLC19A3, SNX16, CA5A, GGPS1, ESYT1, STX4, CT45A6, ECHDC1, PCDH9, RNF144B, THOC6,
CBX3, ASPN, SLC31A1, OR8G2P, HIF1AN, CLEC2L, CPLX1, ADGRL4, ZNHIT1, RASSF10, IMPDH1, HSPB8, CBX2, LTBR, GFRAL, RET, STT3A, ALG14, PCYT2, THUMPD3, BAG1, MAP1LC3BP1, HECTD3, CAPRIN2, NPY6RP,
TIPIN, DAB2, OTOP2, SLC39A8, FOXO4, XTBD1, COX5B, HSD17B12, FOXF1, EMILIN2, SLC25A40, TRIAP1, SLC38A3, SOX7, ARMH3, IL32, PTPRD, PSMC2, RERG, HYPK, F10, DDHD1, ANKRD18A, FLII, MT2A,
FAM124B, NID1, PRSS12, RNF5P1, PYROXD1, IPO4, C4BPA, UBFD1, CEP350, NOP16, UGP2, SIM2, FLJ45513, ILK, POPDC3, MFSD11, ALDH1B1, MRPL58, RALB, CLIC2, EDN3, HIBADH, HLA-DOB, EXOC1, CRBN,
CLEC2B, CCNB1, ODAD1, PDHA1, DHFR, CLIC5, SLC39A7, NPFFR1, GSTT1, INSIG2, SLC38A1, MPDU1, SHBG, CDC5L, FGF7, PDCL3P4, IRX1, DNTTIP2, MGST2, FOXC1, DNAJC16, DDO, RNF14, RP9P, PELO,
GGACT, SRP14, GSTK1, DACT3, THAP8, ETFA, DYSF, NRG1, DLEU1, NSUN4, PARP1, OR6K2, BRMS1, PLD1, ATP6V1F, OR6N1, HHEX, EMP2, ADCY9, IQGAP2, MXRA7, FAM89A, CGNL1, ALKAL1, OR2M1P,
TEKT5, DYNC1LI1, ILRUN, SHH, OR2T12, CLIC3, CMPK1, GRM8, FGF7P3, CDCA3, FMO3, WNT11, SLC38A5, HRC, GADD45GIP1, SCGB3A1, TIMMDC1, COTL1, PROX2, IMMT, LCE4A, SH3BGRL2, MYG1, MYORG, SEC31A,
TIE1, NAA25, MYBL1, SCN4A, OR2W5, PYGM, SDHB, OR51A7, PSMB7, CASP12, TBC1D15, GOLGA2, PIPOX, CHAT, NDUFA3, PHLDA3, LOC729317, SCFD2, FHOD3, KRT9, FHL5, ABHD10, MRPL1, LIMS3, CRYBB1,
SSTR4, DNAJC19, NSG1, SCARF1, MSRB3, PGK1, CYYR1, TMEM11, CERK, TMSB4Y, TIMCCP1, LARP6, SIKE1, LINC01233, SLC17A5, RRP12, KCNMB1, AMER1, CCN5, IGHG4, ACOT11, TFE3, KIF16B, TES, RUSC1-AS1,
INHBA, SRPX2, FCHSD1, ZFP62, GSTA5, TMEM86A, MTRR, FSD2, SSC4D, TESK2, C9orf78, SNX24, SLC67A1, ATPAF1, TDRD10, LOC100288560, GPER1, FUT8-AS1, RTF2, ZMPSTE24, TSPY1, PLCL1, ATIC, CD55, HHLA2,
MAP2K5, LCNL1, CEACAM1, CABYR, SLC35F2, VPS35, DTD2, PSMB4, MYL6, PKP3, CCDC62, PSMA3, GLA, RFX2, IGFBP1, TMEM117, LCA5, EZR, C19orf53, FOXF2, SPMIP9, CYREN, ADGRF5, LOC440934, GCLM,
GYG1, KPNA4, RFX5, VEPH1, KIF3A, SLC2A1, PCYT1B, BMP5, RTCA, OR4N2, IL31, DDX52, KANK3, BOLA2, ELOVL6, RHOQP3, SRP14P1, PCMT1, UTS2, SHQ1, AURKA, SLC46A3, ALG3, PDCD6IP, NOX4,
KCNJ16, RND3, MINDY3, ATP1A3, MRPS35, LDHD, ONECUT1, PPP1R3G, CDPF1, DNAAF3, NUDT7, SACS, KYNU, TRMT10A, MPP1, ANGEL1, LONRF1, RIPPLY3, TFDP2, ATP5PD, AKIRIN1, SERTAD1, ABCB7, OASL, EMCN,
CATIP, TAS1R1, SCN4B, BORCS6, ZNF20, TGIF2, C8orf33, PPARGC1A, ZNF165, PARG, SLC16A1, RELT, ALDH3A2, ZSCAN1, PSME4, C5orf58, AGTPBP1, BLOC1S6, PPM1E, FGFBP1, EML2, RPP25L, F8, APCDD1L, PTCD3,
BCAS2, MT1L, LIPT2, ZNF271P, MRPL57, OS9, SENP8, KRTAP4-2, AGMO, HMGB4, GLB1, SLC16A5, PARD6G-AS1, RETSAT, CCDC9B, FMO5, DEMA1, ATP1B1, ESRRA, STRADA, SEC61A2, C18orf32, MEAK7, FCN1, TCEAL2,
TTC39C, ACSM2B, GEM, FKBP15, ATP10A, LINC02694, SRD5A1, TGFA, RABL3, SOS1, WWC2, EDDM3A, RBM42, TOP3B, IL4I1, STMN2, PLA2G5, FAM215A, FUCA2, CARD6, PDZD8, TMEM217, HSPA8, DMRT1, DEFB130A,
TXNDC17, TCEAL7, EIF4E2, RASSF8, FAM135B, OR52B6, GCAT, AGGF1, BDNF-AS, CSDE1, PDP2, NWD1, URB1-DT, LSS, BET1L, TCTN3, DFFA, SUOX, CLEC14A, CXCR1, PSD2, BLVRB, LIMS1, HSBP1L1, KRTAP8-1,
DHRS7B, INHBB, CEP70, SLC43A3, DNHD1, VEGFA, NRL, CDNF, BMP6, GPR31, RXFP3, UBAP1, LETM1, HOXD11, ASNS, USP35, OSTF1, VAT1L, PIGW, STBD1, SLC38A2, PRKAA1, PTH1R, SLC46A1, ESAM,
LIAS, PDE6D, FNDC4, OPTN, TNFSF10, ACE, LAIR1, SLC27A6, PEDS1-UBE2V1, CAST, ADGRF2P, GCFC2, SLC25A51, ZSCAN20, STARD7-AS1, MRPS25, HLCS, IL15RA, PSMD5, R3HDML, BUD23, WDFY3-AS2, COXFA4L2, CAPZB, PCTP,
OR1K1, KRT18P65, WHRN, TSKU, PGK2, CACNA1F, TIMM8A, HCRTR2, MSLNL, LOC401021, BLTP3A, SLC47A1, ISCA1, LSR, MUSTN1, PRDM13, CRACD, DCN, POLD4, PLEKHA3, ITGA6, TNNI3, ENPP1, OGDH, FBXO30,
ATG4A, CNST, NOSTRIN, AHSA1, AFG3L2, TADA2B, C2orf76, TKT, ADCY4, MT1G, CENPM, OLFML2A, COQ2, TPD52L1, CMC2, PRADC1, SOCS4, FAM167B, OR4D2, PPIF, CYP3A7, QPRT, CAMKMT, PSMG2, CMC1,
RIT1, EYA1, SLC7A8, ACSM2A, KPNA1, OSBPL9, FN1, TEX261, PSMG4, PAQR8, ALKAL2, XK, HIC1, OR5M9, MRPL23, DNAAF8, EMG1, BACE2, GPBP1L1, CCDC28A, LIMK2, FNTB, MRPL51, SARNP, SNRPD2,
RDH16, ACADM, LINC00479, HIGD1A, TDRD1, SLX9P1, DPY30, BMS1P4, ID1, SIAE, SLC22A25, UCHL1, CMYA5, CBLC, SLC38A12, H1-1, MCHR2-AS1, FGF21, HBBP1, RPP25, C6orf62, HSP90AB1, SLC7A5, RNF187, PRRG4,
MLKL, AP1AR, BCL6B, OR4K1, CKS2, MRPL48, PABPC4L, PRR21, COL6A6, ACAA1, RFPL4A, TPGS2, TOX4, FAM162A, PTGER4P2-CDK2AP2P2, SLMAP, AMBN, NDUFA1, WDR43, HSD17B7, EPCIP, OR6C2, ELOA3P, TM4SF1, HOXA11,
CSAG1, GPR3, CLTC, ZBTB8OSP1, EFCAB3, WARS2, RAMP2, LMNTD2, LOC728819, CHCHD4, ADGRF3, SORD, MPZL1, TIGAR, ID3, GLO1, TP53AIP1, TP53TG1, ARHGEF6, MMUT, TCEAL9, KLF4, ADAMTSL2, ECEL1, CEP63,
EFNA2, KGD4, LOC729680, ERRFI1, EIF5A, IQGAP1, ABCC9, GLB1L2, MKLN1, MTMR2, MAP3K1, NFASC, SCTR, OR8U9, WDR41, MYO1A, SNX2, NDUFB1, EGFLAM, COBLL1, TUBA1C, ITPR3, DIPK2B, MANEAL, SLC4A2,
CNNM2, GLRB, ST13P18, OR9A2, CYB5R3, PGRMC2, MRPL35, CALM2, AQP6, SLC25A33, MRPL41, CA5B, LPO, CLASP1, GJA4, GGT5, OR5F1, MGC16275, LARP7, ZNF474, NDUFAF3, HSPB1, TARS3, TMEM38A, PNPT1,
FZD10, CAV1, MAP1B, ELOVL7, FDX1, ZDHHC6, CHCHD2P6, ANKRD22, KBTBD3, SERPINA6, ACVRL1, MX1, HCN2, COX4I2, GPX2, ERP29, RAB11A, NIPSNAP3A, SEPTIN6, UFSP2, PDIA3, SPTAN1, TMEM79, STAR, PRAF2,
ERG, FLJ42393, LOC729173, PPP1R14B, RNF19A, SLC40A1, TRMU, PRMT6, BORCS8, LIAT1, CDHR1, CLGN, IFT70A, NSUN3, MIR22HG, GINS4, PLEKHB2, HTRA3, CACNG5, TSHB, FKBP4, RNASE4, NOL7, FLT1, ATAD1,
HSPA12B, ONECUT3, SMCO3, APOL2, NOB1, SLITRK2, PECAM1, ABHD12, CSF1, C2CD2, SMAD5-AS1, CHIC1, GALT, CHMP7, RBPMS, STS, PEAR1, SLC19A1, SNAP29, KMT5A, HBEGF, RRAGC, MYLK2, ABTB2, HYAL3,
CCDC13, PRM1, FGD2, NR0B2, OPA3, ABCB1, SV2C, IDO1, C12orf60, SSBP1, ZW10, BCAT1, IPO8, ESPL1, FANCI, VCPIP1, IFNAR2, BBS2, CATSPERT, LRIT1, EXOC5, DEFB4A, DENND1C, ATP7A, GTF2A2,
LINC01114, ZNF385A, CISD2, GPN1, CCN4, SGMS1, LINC00515, FKBP2, ZC3H10, SMC2, FBXO15, REEP5, CALR, OSBP, SAP30L, FBXO43, ATP6V1E1, ERCC6, DYNLT3, HCCS, COL1A2, PIF1, ABCD3, PFDN4, VCF1,
ELP3, RAD51B, RGS5, RAB9BP1, OR10Q1, PLEKHM3, KRT6C, FSD1L, FAM199X, FUCA1, CDK2, ACKR5, CDK2AP1, SCPEP1, VPS11, DYNC1H1, NOCT, CS, QTRT2, NSRP1, P2RX6, SLC9B2, COPA, BIRC7, MUC12,
TMEM59, FBXO7, BCL2L13, GLIS3, SMIM29, CCDC167, FBXL13, ATP5F1EP2, FAM216A, MCRIP2, ZAR1, TGM2
